cardiac muscle cell differentiation
Mus musculus, miEAA, miRPathDB GO Biological process mature

microRNAs (2):
mmu-miR-186-5p, mmu-miR-142a-5p
